# gga-miR-1786

Organism: Gallus gallus
Source: miRDB v6.0
Method: targets predicted by MirTarget, scored from 50 to 100; a score above 80 is most likely real

Predicted targets, score 80 to 90 (539):
ABCB7, ACOD1, ADAMTSL1, ADIPOR2, AEBP2, AFF3, AFTPH, AGAP1, AGFG1, AGPAT4, AGPS, AHCTF1, ALDH1L2, ALKBH1, AMFR, ANK1, ANKRD6, AOC3, APBB2, AQP4, ARFGEF2, ARHGEF38, ARHGEF6, ARID2, ARID4A,
ARL14, ARL4C, ARPC1A, ARTN, ASB11, ATP10A, ATP6V0D2, ATPSCKMT, ATXN7L1, AUH, AZI2, BACE2, BACH1, BAIAP2, BBS9, BCLAF3, BEGAIN, BEND3, BEST1, BIK, BIN1, BMP15, BMP2K, BMPR1A, BRD9,
BRSK1, BTAF1, C11orf97, C1QTNF7, C2CD2, C2orf49, C2orf69, CADPS, CALD1, CALN1, CAMK1D, CAPN6, CAPZA2, CBLN2, CBP2B1, CCNYL1, CCPG1, CDC14B, CDC42SE2, CDIN1, CDK17, CELF4, CEMIP, CEP128, CEP152,
CEP97, CFAP36, CFAP90, CKAP4, CLDN18, CLIC5, CLSTN2, CLVS1, CLVS2, CNOT4, CNST, CNTD1, CNTNAP4, CNTNAP5, COL24A1, COPS3, CREB5, CREG2, CRKL, CSNK1G1, CSTPP1, CTDSPL, CTIF, CUEDC1, CUL4B,
CYFIP1, CYP2R1, CYR61, CYRIA, DAGLB, DCAF10, DCDC2, DCP2, DDC, DDHD2, DDX19, DDX25, DGKZ, DISC1, DMAP1, DMXL1, DNAJB9, DNAJC21, DOPEY2, DPP8, DPP9, DPY19L1, DPYD, DPYSL2, DPYSL3,
DSEL, DST, DUSP27, DVL2, DYDC2, DYRK3, EEA1, EFR3A, EGFR, EGLN3, EIF2AK3, ELF1, EMC3, EMC8, EPG5, EPN2, ERMARD, ESCO1, ESYT3, ETF1, ETFDH, ETNK1, ETV1, EVA1C, F2R,
FAM120C, FAM126B, FAM155B, FAM20B, FAM84B, FASTKD3, FBXL21, FBXO11, FCHSD2, FER, FEZ2, FMNL2, FOXD1, FOXF2, FOXJ2, FSTL5, FUNDC1, G2E3, GABRA4, GABRR2, GALNT15, GAP43, GAPVD1, GET4, GFRAL,
GLS2, GNL3, GPALPP1, GPATCH2, GPR132, GPR137C, GPR146, GPR26, GPR6, GPR78, GPR87, GPT2, GRB10, GRID2, GRK3, GRK7, GSTCD, GTF2A2, GUCY1A2, H2AFYMACROH2A1, HBP1, HBS1L, HECW2, HEPACAM2, HERC1,
HES5B, HEY2, HIBCH, HMGB3, HNRNPA2B1, HNRNPU, HOXA5, HOXA7, HOXD11, HOXD12, HPS5, HRH2, HTR1B, HTR5A, ICA1, ICK, IGF2R, IGFBP1, IGSF21, IL31RA, IMPA1, INA, INF2, INSYN2A, INTS7,
INTU, IPCEF1, IPO11, IPO7, IRX5, ITGA9, JAM3, KCNA5, KCNA6, KCNC1, KCNJ15, KCNK2, KCNQ5, KDM5A, KDM7A, KDSR, KIAA0930, KIAA1549, KIF11, KIF1B, KIF3C, KLF5, KLF7, KLHL30, LAMA4,
LANCL1, LARP4, LCMT1, LDLRAP1, LEMD3, LGR4, LIN7C, LINGO1, LMF1, LMLN, LOC100858777, LOC101750112, LOC101752260, LOC107053306, LOC107053870, LPL, LRP6, LRRC32, LRRTM2, LSM12, LYAR, LYPD6, LYPLA2, LYVE1, MACC1,
MACF1, MACROH2A2, MAEA, MAF, MAFB, MAFG, MAFK, MAGI2, MAGI3, MAOB, MAPK12, MARCHF11, MARCKS, MATCAP2, MCOLN2, MCU, MDM4, MDN1, MEF2A, MFAP5, MIA2, MICU2, MIPOL1, MLF1, MLK4,
MSI1, MSI2, MTHFD2L, MYCT1, MYO7A, MYO9A, MYORGL, N4BP2, NAT8L, NAV3, NEMP2, NEURL1, NF1, NGF, NHSL3, NKX1-1, NOC3L, NOX3, NOX4, NPEPPS, NPFFR2, NPNT, NPPC, NPTX2, NR2C2,
NR5A2, NR6A1, NRIP1, NRN1, NTM, NUP50, NXNL2, OGFRL1, OLIG2, OTUD7A, OVOL3, P2RY8, PAFAH1B1, PAG1, PANX1, PARP8, PAWR, PBX3, PCBP2, PCDH11X, PCDH17, PCDH7, PDE7B, PDGFB, PDZD8,
PHACTR2, PIGK, PIM1, PITPNM3, PLA2G4EL2, PLPPR1, PLPPR4, PLXDC2, POPDC3, POSTN, POU4F1, PPP1R17, PPP2R2D, PPP2R3A, PRDM5, PREX1, PREX2, PROX1, PRR5, PRSS12, PTBP1, PTPN13, PTPRA, PTPRB, PTPRK,
PXDNL, QRICH1, R3HDM1, RAB11FIP4, RAB20, RAB36, RAB6A, RADX, RALB, RAPGEF6, RASA2, RASA3, RASSF3, RB1CC1, RBL1, RBM12B, RBM20, RBM27, RBM47, RBP2, RCL1, RELL1, RGS19, RHOG2, RIMKLB,
RIMS2, RNF5, ROCK1, ROS1, RPF2, RPIA, RPL7L1, RPS6KA3, RRP1B, RSPRY1, RTN4R, RUNDC3B, RXFP1, SATB1, SCFD1, SCML4, SCN5A, SDK2, SELENOO, SEPTIN5, SEPTIN9, SETD7, SFMBT1, SHC3, SHOX2,
SIGLEC15, SIM2, SLC10A2, SLC13A1, SLC16A6, SLC23A1, SLC25A13, SLC25A19, SLC26A9, SLC2A11, SLC34A2, SLC8A1, SLC9A9, SLITRK1, SLX4, SMAD5, SMCO4, SMYD3, SNAI2, SOCS6, SOHO1, SOX11, SP3, SPOP, SREK1,
STAG1, STC2, STK24, STK26, STON1, STRN, STXBP6, STYK1, SUSD5, SUV39H2, SYT14, SYTL3, TAPBPL, TBC1D12, TBC1D30, TBC1D32, TCF3, TCP11, TDG, TEAD1, TENM2, TES, THAP10, TIAL1, TIMP4,
TLL1, TMC5, TMCC1, TMEM130, TMEM132B, TMEM144, TMEM167A, TMEM169, TMEM245, TMEM68, TNC, TNFAIP3, TOE1, TPPP, TRAPPC10, TRAPPC8, TRIM8, TSHZ2, TSTD2, TTC39C, TUBA3E, TUBGCP2, TUSC5, TXLNG, TXNDC11,
U2AF1, UBE2G1, UBE2H, UBXN7, UNC119, UNC80, UQCC1, USB1, USP24, USP41, VAMP7, VGLL4, VPS54, WAC, WAPL, WDFY3, WDR11, WDR89, XRCC5, YAE1D1, YEATS2, ZBTB18, ZBTB38, ZC4H2, ZCCHC2,
ZDHHC15, ZDHHC2, ZGPAT, ZMYND11, ZNF106, ZNF236, ZNF385D, ZNF469, ZNF488, ZNF652, ZNF703, ZNF704, ZNRF3, ZZZ3

Predicted targets, score 90 to 100 (709):
AACS, AAMP, ABCA9, ACTN1, ADAM10, ADAMTS5, ADARB2, ADGRL2, ADGRL3, AGO3, AGRN, AKAP6, ALDH1A3, ALKAL2, AMMECR1, ANAPC10, ANGPT1, ANO3, ANTXRL, AP3B1, ARAP2, ARHGAP22, ARHGAP5, ARHGEF9, ARID1B,
ARL5B, ARMC1, ARNT2, ASAP2, ASB7, ASH1L, ASNS, ASXL2, ASXL3, ATG12, ATP11C, ATP1B1, ATP2A2, ATP2B4, ATP8B3, ATRNL1, ATRX, ATXN1, ATXN2, AUTS2, B3GNT5, BACE1, BAG3, BANP, BBX,
BCAT1, BCL11A, BCL6, BCL7A, BCR, BDNF, BEND4, BHLHE22, BHLHE41, BICD1, BIRC6, BLOC1S6, BMPR2, BMT2, BNC2, BRD3, BRWD3, C11orf91, C16orf52, C5orf24, CA10, CAB39, CACNA1B, CACNA1E, CACNA1H,
CACNA2D1, CADM1, CADM2, CALM1, CAMK2A, CAMK2D, CAMK2G, CARS, CASK, CBFA2T3, CCBE1, CCDC39, CCDC88A, CCDC91, CCSER1, CDC42BPA, CDK19, CDK6, CDKL1, CDKN2C, CELF1, CEP135, CHAMP1, CHD9, CLCA1,
CLCN1, CLCN4, CLDN10, CLOCK, CNOT1, CNOT6L, COL12A1, COL19A1, COL1A2, COL5A1, COL8A1, COMMD10, CPEB3, CPNE4, CPSF6, CRB2, CREB1, CREBBP, CREBRF, CSMD1, CSMD2, CSMD3, CSNK1G2, CTBP1, CTNND2,
CUL2, CUX1, CYBRD1, DAAM1, DAB1, DACH1, DACH2, DAPK1, DAZAP1, DCAF12L2, DCAF5, DCLK1, DDX42, DENND6A, DGKQ, DIO2, DIPK2B, DLGAP4, DLX1, DNAJC7, DOCK9, DOK6, DRAM2, DRG2, DUS4L,
DUSP3, DUSP7, DYNLT3, DYRK2, EBF2, EGF, EGFLAM, EHD3, EHMT1, EIF4H, ELAVL1, ELAVL4, ELFN1, ELOVL6, ELOVL7, EML5, EMX2, ENAH, ENPP1, EP300, EPHA3, EPHA5, EPHA6, EPHA7, EPHB2,
EPS8, ERAP1, ERCC6, ERMP1, ETS1, ETV5, ETV6, FAM117B, FAM155A, FAM167A, FAM222B, FBLN2, FBRSL1, FBXL17, FBXO5, FBXW7, FEM1C, FEZF1, FEZF2, FGF12, FGFR1, FGFR2, FGFR3, FGL2, FIGN,
FIGNL2, FLI1, FLRT2, FLRT3, FNDC3B, FOXG1, FOXN1, FOXN2, FOXN3, FOXP1, FRMD3, FRYL, FSAF1, FUBP3, FUT9, G3BP1, GABRG1, GALNT7, GAREM1, GAS2, GATA2, GATA3, GBE1, GID4, GKAP1,
GLCCI1, GLI3, GLIS3, GLRB, GNA14, GNG2, GOLGA3, GPC1, GPC4, GPHN, GPR19, GRB2, GREB1, GRIA1, GRIA2, GRIK3, GRIN2A, GRK5, GRM1, GRM3, GRM5, HCFC2, HDAC4, HDGF, HDGFRP3,
HECTD2, HEXIM1, HHIP, HIC2, HIPK2, HIVEP2, HIVEP3, HLF, HNRNPK, HOMER1, HOOK3, HOXA11, HOXA4, HOXA9, HP1BP3, HS2ST1, HSPA12A, HTT, HVCN1, IBTK, IDH3A, IGDCC3, IGF2, IGF2BP3, IGSF5,
IKZF2, IL2RB, IL7, INIP, INO80D, INPP4A, INPP5F, INSYN2B, IQSEC1, IQSEC3, ISL1, ISOC1, ITGA8, ITGB8, JAK2, JCAD, JMY, KAT2B, KAT6A, KCNB2, KCND2, KCNJ6, KCNK10, KCNK13, KCNK9,
KCNMA1, KCNS2, KCNT2, KCTD5, KERA, KIAA1958, KIF26B, KIF2A, KLC1, KLF12, KLF13, KLF6, KLF9, KLHDC7A, KLHL29, KLHL31, KMT2C, KPNB1, KRAS, LARGE1, LARP1, LARP4B, LARS, LCORL, LDB2,
LGI1, LHFPL4, LHX2, LOC101749664, LOC107049447, LOC422154, LOXL2, LPIN1, LPP, LRRC2, LRRK2, LRRN2, LRRTM1, LZTS3, MAGI1, MAL2, MAML1, MANEA, MAP1B, MAP4K4, MAPK10, MAPK4, MAPT, MARCHF4, MAST4,
MAT2B, MATN3, MBD5, MBNL2, MBNL3, MBTPS2, MCFD2, MECOM, MED13L, MESDC1, MEX3A, MGAT3, MGME1, MINAR1, MLLT3, MPDZ, MPPED1, MTDH, MTMR7, MTMR8, MXD4, MYLK, MYO1B, MYOD1, MYPN,
MYT1, NAPG, NARS, NAV2, NBEAL1, NCAM2, NCOA2, NCOR2, NDST3, NDST4, NEBL, NEO1, NETO1, NETO2, NEXMIF, NFASC, NFAT5, NFIB, NFKB1, NFKBIA, NKX2-1, NLGN1, NLN, NOL4, NOTCH1,
NPR3, NR2F1, NRG1, NRG2, NRG3, NRP1, NRP2, NRXN1, NRXN3, NSUN3, NTRK2, NUFIP2, NXN, ONECUT2, ONECUT3, OSBPL6, OSR2, OVALX, PA2G4, PAFAH1B2, PAICS, PAK2, PAK3, PAPD5, PAPPA,
PASK, PATZ1, PAX5, PAX6, PAX7, PCDH10, PCDH9, PCGF3, PCMTD2, PCSK5, PDCD6IP, PDE10A, PDE3A, PDE7A, PDGFD, PDPK1, PDS5B, PDZRN4, PELI3, PHACTR1, PHC3, PIAS1, PIK3CB, PIK3CD, PIK3R1,
PIK3R3, PITPNC1, PITPNM1, PKNOX1, PLAGL2, PLCXD3, PLEKHG7, PLOD2, PLPPR5, PLXNA1, PLXNA2, PMS1, PODN, POLK, POU2F1, POU3F4, PPARA, PPARGC1A, PPM1L, PPP1R3C, PPP2R3B, PPP2R5E, PPP3CA, PPP4R3B, PRDM6,
PRKAR2A, PRKCB, PRKCZ, PRNP, PRPF4B, PRR16, PRRG1, PRRX1, PRSS23, PRTG, PSD3, PTAR1, PTBP3, PTCHD1, PTMA, PTN, PTP4A2, PTPN1, PTPN14, PTPN3, PTPRR, PUDP, PUM1, PUM2, QKI,
RAB12, RAB3C, RABGAP1L, RAD51B, RALGPS2, RALY, RAP1B, RASEF, RASGRP3, RBFOX1, RBM24, RBM26, RBMS3, RCOR1, RDH11, RECK, RHOA, RICTOR, RIT2, RND3, RNF138, RNF151, RNF152, RNF165, RNF38,
ROBO2, RORA, RPRD1A, RPS6KA6, RSPH14, RTF1, RUFY2, RUNX1T1, RXRA, S1PR3, SACK1B, SACS, SALL3, SAMD4A, SBNO1, SCAF8, SCCPDH, SCD5, SCMH1, SCN8A, SCN9A, SCUBE3, SDC2, SDF4, SDK1,
SEC24B, SEH1L, SELENOOL, SEMA3D, SEMA5B, SEMA6A, SEMA6D, SEPHS1, SERTAD2, SET, SETBP1, SETD1A, SEZ6L, SGMS2, SH3BP5, SH3PXD2A, SHCBP1, SHISA1, SIM1, SKI, SKIDA1, SLC13A4, SLC26A1, SLC2A13, SLC30A7,
SLC35A3, SLC35F1, SLC6A1, SLC6A11, SLC6A6, SLC7A10, SLC7A14, SLC8A3, SLIT2, SLITRK4, SLITRK6, SLTM, SMAD7, SMAD9, SNTG1, SORBS2, SORCS3, SOX5, SPAG9, SPMIP2, SPRED1, SRGAP1, SSBP2, ST3GAL5, STAG2,
STARD4, STEAP4, STIM2, STK17A, STRADB, STRBP, STRN3, STXBP1, STXBP5, STXBP5L, SULF2, SUZ12, SYN2, SYNCRIP, SYNDIG1, SYNJ2BP, SYNPO2, SYT10, TAB3, TAF8, TAOK1, TBC1D9, TBL1XR1, TBLX1, TCF7L1,
TCF7L2, TENM1, TENT5A, TFAP2B, TFDP2, TGFB2, THOC2, THRB, THSD7A, TIA1, TLR7, TMEM131, TMEM158, TMEM184C, TMEM271, TMEM33, TMEM38B, TMEM9B, TNFSF13B, TNR, TNRC18, TNRC6C, TOMM20, TPBG, TPK1,
TRABD2B, TRAF3, TRERF1, TRMT13, TRPC4, TRPM7, TSHZ3, TSPAN12, TSSK6L, TTC13, TTC39B, TWIST2, UBAP2, UBE2R2L, UBE2V1, UBE2V2, UBE2W, UBL3, UBN2, UBR2, UHRF2, ULK1, USP44, USP8, USPL1,
VPS13A, VPS4B, VSTM2A, WDR91, WFS1, WTIP, XKR4, XKR6, YAF2, YPEL2, YWHAB, YY2, ZAP1, ZBED1, ZBTB10, ZBTB14, ZBTB20, ZBTB34, ZBTB41, ZBTB47, ZBTB7C, ZCCHC24, ZCCHC6, ZDHHC17, ZDHHC3,
ZEB1, ZFAND3, ZFHX3, ZFHX4, ZNF536, ZNF644, ZNF654, ZSWIM6, ZYG11B

Transcript models since retired from RefSeq, score 80 or more (1130):
XM_004947050, XM_015287429, XM_015296703, XM_015295075, XM_015291834, XM_004947065, XM_015288673, XM_015288306, XM_004935372, XM_015283541, XM_015281227, XM_015283123, XM_015285589, XM_015278478, XM_015298743, XM_015295149, XM_015275474, XM_015285580, XM_015278929, XM_015285053, XM_015289090, XM_004938334, XM_015286311, XM_015281325, XM_015285585,
XM_015282854, XM_015292564, XM_015275131, XM_015287423, XM_015293289, XM_015278010, XM_015281226, XM_015286315, XM_015292379, XM_015296176, XM_015281557, XM_420237, XM_004946854, XM_015291567, XM_004935194, XM_015291787, XM_015283874, XM_015275829, XM_015277780, XM_015288556, XM_015276141, XM_015290666, XM_015288709, XM_417306, XM_015285129,
XM_015278930, XM_004941095, XM_015291565, XM_015291885, XM_015295541, XM_415450, XM_015287275, XM_015290919, XM_015290139, XM_015283509, XM_015286157, XM_015287892, XM_015286149, XM_015287771, XM_015281666, XM_417506, XM_015275621, XM_015283642, XM_015275826, XM_015278933, XM_015289468, XM_015289410, XM_015291525, XM_015289091, XM_015285733,
XM_015296498, XM_015279318, XM_015287794, XM_015287742, XM_015297873, XM_015285577, XM_015276092, XM_004944058, XM_015284200, XM_015299023, XM_015281443, XM_015291728, XM_417326, XM_015278928, XM_015281229, XM_015294105, XM_015290143, XM_015295758, XM_015295760, XM_015289911, XM_015296708, XM_015296633, XM_015291913, XM_015287788, XM_015299356,
XM_015280177, XM_015276143, XM_015288309, XM_015280412, XM_015291831, XM_015278481, XM_015282619, XM_015280169, XM_004949235, XM_015282469, XM_015297006, XM_015290692, XM_015281223, XM_015285595, XM_015274431, XM_015292784, XM_015284526, XM_015280061, XM_015285474, XM_015291435, XM_015277955, XM_015280182, XM_015287428, XM_004938489, XM_015289803,
XM_015297884, XM_015280251, XM_015285719, XM_015284830, XM_004940450, XM_015278248, XM_015288305, XM_015288799, XM_015277329, XM_015293915, XM_015299768, XM_015274396, XM_015297869, XM_015297870, XM_015278073, XM_004937551, XM_015295544, XM_015298560, XM_015286602, XM_015286178, XM_015285591, XM_015287743, XM_004943257, XM_004941414, XM_015289637,
XM_004939917, XM_015280708, XM_015302209, XM_015300259, XM_015283742, XM_015278009, XM_015286920, XM_015292585, XM_015277946, XM_015295378, XM_015302242, XM_015277714, XM_015287498, XM_015293057, XM_015287440, XM_015276139, XM_015291835, XM_015289479, XM_015295542, XM_015299022, XM_015289884, XM_015285152, XM_015281326, XM_015286139, XM_015291943,
XM_015278246, XM_004937725, XM_015288186, XM_015291654, XM_015278514, XM_015301839, XM_004935235, XM_015290680, XM_015297371, XM_015281411, XM_015294508, XM_015280175, XM_015287415, XM_015276826, XM_015283449, XM_015274308, XM_015293918, XM_015278701, XM_015289871, XM_015289726, XM_015297553, XM_015280040, XM_004937046, XM_015293210, XM_015278051,
XM_015282946, XM_015279420, XM_015274725, XM_015287280, XM_015298910, XM_015278857, XM_015288228, XM_015295105, XM_015282604, XM_015275746, XM_004939933, XM_015299669, XM_015278247, XM_015278011, XM_015293097, XM_015285598, XM_015284722, XM_004936123, XM_015285584, XM_419890, XM_015281900, XM_015293121, XM_015292490, XM_015296173, XM_015296314,
XM_015283763, XM_015292489, XM_015285697, XM_015283441, XM_015281323, XM_015294593, XM_015287500, XM_015292524, XM_015294423, XM_015284547, XM_004935339, XM_015283699, XM_015277959, XM_015274162, XM_015291653, XM_015283741, XM_015296185, XM_015287610, XM_015284265, XM_015278888, XM_015287364, XM_015289896, XM_015289573, XM_004935191, XM_015298528,
XM_015278480, XM_015291656, XM_015276405, XM_015291944, XM_015298911, XM_015286656, XM_015286513, XM_015276360, XM_015291658, XM_015297871, XM_015291438, XM_015290147, XM_015287409, XM_004945336, XM_015276513, XM_015279699, XM_015294858, XM_015280110, XM_003640837, XM_015280586, XM_015277216, XM_015283854, XM_015278889, XM_015296183, XM_015299096,
XM_015277800, XM_015278743, XM_015278509, XM_420778, XM_015284947, XM_015289813, XM_015290144, XM_015292386, XM_015280178, XM_015292562, XM_015279004, XM_015283859, XM_015276055, XM_015288400, XM_015297876, XM_015281224, XM_015286457, XM_015292484, XM_015287789, XM_015274382, XM_015296167, XM_015280494, XM_015290476, XM_015292041, XM_015276909,
XM_015285576, XM_004940702, XM_015288989, XM_015278117, XM_015278196, XM_004945565, XM_015275777, XM_004936503, XM_015290948, XM_015286137, XM_015283512, XM_015300303, XM_015297878, XM_015284758, XM_004938065, XM_015301861, XM_015278887, XM_015287366, XM_015283508, XM_015287430, XM_015283762, XM_015288603, XM_004935987, XM_015295638, XM_015282785,
XM_015287047, XM_015277961, XM_015293618, XM_015282175, XM_015294589, XM_004940831, XM_015291652, XM_004943504, XM_015290667, XM_015285571, XM_003640755, XM_015279396, XM_015282943, XM_004945280, XM_015283879, XM_015298628, XM_015292124, XM_015285889, XM_015289489, XM_015282470, XM_015279501, XM_015300914, XM_015281985, XM_015282776, XM_015286918,
XM_015285055, XM_015285582, XM_015299333, XM_015287278, XM_015278625, XM_004938345, XM_015298909, XM_015292530, XM_015275962, XM_015285687, XM_015290932, XM_015278020, XM_015292487, XM_015278513, XM_015286151, XM_015293738, XM_015296332, XM_015280698, XM_004935980, XM_015292018, XM_015289465, XM_015280154, XM_015279053, XM_423146, XM_015299330,
XM_015283081, XM_015289812, XM_015297867, XM_004949600, XM_015278050, XM_015297895, XM_015292566, XM_004942673, XM_004935497, XM_015284454, XM_015279350, XM_015292565, XM_004934543, XM_015279343, XM_015286588, XM_003642394, XM_015293118, XM_015290688, XM_015287631, XM_015278639, XM_015283510, XM_015302207, XM_015295784, XM_015284603, XM_015293465,
XM_015286601, XM_015282415, XM_015292472, XM_004938271, XM_004937723, XM_015282080, XM_015277805, XM_004937311, XM_015286332, XM_015291436, XM_015286586, XM_015293720, XM_015286916, XM_015288435, XM_015290684, XM_015287441, XM_015295865, XM_015281338, XM_004935144, XM_015291659, XM_015285732, XM_015276056, XM_015293756, XM_015280180, XM_015277235,
XM_015279499, XM_004937021, XM_015287048, XM_015289373, XM_015290301, XM_004937848, XM_015286154, XM_015288310, XM_015290218, XM_015278191, XM_004936780, XM_015276910, XM_015288297, XM_015297009, XM_015274411, XM_015297886, XM_015294595, XM_015298603, XM_015282247, XM_004938480, XM_015300315, XM_015275297, XM_015296374, XM_015296712, XM_015293455,
XM_015285367, XM_015275830, XM_015275671, XM_015293355, XM_015287413, XM_015278496, XM_015282673, XM_015285570, XM_015294102, XM_015283749, XM_015283736, XM_015298735, XM_015283450, XM_015290225, XM_015290931, XM_015283855, XM_015287042, XM_015290619, XM_015288805, XM_015278850, XM_015286606, XM_015278255, XM_015278045, XM_004945338, XM_015281755,
XM_015274146, XM_015282061, XM_015299325, XM_015285154, XM_015285612, XM_015278856, XM_015289788, XM_015281228, XM_004935981, XM_004947063, XM_015291052, XM_015291940, XM_015280252, XM_015277123, XM_015275265, XM_015289089, XM_015285054, XM_015285500, XM_015279338, XM_015290668, XM_422601, XM_015275821, XM_015293464, XM_015294594, XM_015280483,
XM_015290936, XM_015285578, XM_015281532, XM_015285099, XM_015274392, XM_015298613, XM_015291385, XM_015280179, XM_015301833, XM_015275742, XM_015300318, XM_015282602, XM_015284671, XM_015292954, XM_015290950, XM_015278254, XM_015291203, XM_015282611, XM_015293079, XM_015295543, XM_015287276, XM_015293077, XM_415687, XM_015283438, XM_015285572,
XM_015297418, XM_421964, XM_015292523, XM_015290677, XM_015298564, XM_015286525, XM_015296290, XM_015274436, XM_015283761, XM_004943557, XM_015275241, XM_015280413, XM_015290669, XM_015280167, XM_015295376, XM_015281400, XM_015288859, XM_015276240, XM_015283228, XM_015276975, XM_015277834, XM_015283951, XM_015295033, XM_015280165, XM_015290204,
XM_015297817, XM_015296829, XM_015285179, XM_015284514, XM_015287045, XM_015277407, XM_015277408, XM_015276908, XM_015280210, XM_015284199, XM_015291942, XM_004937731, XM_015276140, XM_015293116, XM_015297874, XM_015290922, XM_015282613, XM_015298594, XM_015288661, XM_015280620, XM_015285583, XM_015280157, XM_015283534, XM_015290671, XM_015287417,
XM_015288839, XM_015276514, XM_015278179, XM_015276512, XM_015284699, XM_015283448, XM_015292761, XM_422021, XM_015278178, XM_015296375, XM_015294422, XM_015280493, XM_004941488, XM_015275827, XM_004936566, XM_015290952, XM_004942813, XM_015299021, XM_015277293, XM_015281012, XM_015276619, XM_015275298, XM_015292336, XM_015296168, XM_015287273,
XM_015282378, XM_015295017, XM_015289805, XM_004944286, XM_015287081, XM_015276406, XM_015296182, XM_015283443, XM_015294631, XM_004938452, XM_015283511, XM_015287106, XM_015279387, XM_004938794, XM_015290673, XM_015278173, XM_015298609, XM_015277409, XM_015280485, XM_015292586, XM_004947062, XM_003642612, XM_015297005, XM_015288304, XM_015283445,
XM_015295632, XM_004941395, XM_003641358, XM_015294156, XM_015296458, XM_015287424, XM_015273697, XM_015295540, XM_015284690, XM_015286152, XM_015273686, XM_015298535, XM_015290742, XM_015292451, XM_015292337, XM_015292729, XM_004938814, XM_015289804, XM_015282982, XM_015275402, XM_015295785, XM_015296714, XM_015291945, XM_004942018, XM_004945282,
XM_015294155, XM_015289876, XM_015282770, XM_015282263, XM_015276973, XM_015277773, XM_015281898, XM_015278515, XM_015297885, XM_015276144, XM_015298907, XM_414379, XM_015279794, XM_015292642, XM_015280389, XM_015283993, XM_015275963, XM_015285153, XM_015288311, XM_004938613, XM_015299358, XM_015282141, XM_015276148, XM_015290935, XM_004947066,
XM_015296171, XM_015277214, XM_015275435, XM_015296632, XM_001235392, XM_015296170, XM_015290480, XM_015284267, XM_015279003, XM_015278176, XM_015284515, XM_015283467, XM_015278903, XM_015285605, XM_015275434, XM_015282981, XM_015275967, XM_417236, XM_015277085, XM_015285499, XM_015281018, XM_015278253, XM_015292485, XM_015289809, XM_015280152,
XM_003641730, XM_004935074, XM_422275, XM_015291661, XM_015298532, XM_015290241, XM_015298912, XM_015293371, XM_015290145, XM_015278017, XM_015298556, XM_015283523, XM_015291208, XM_015283446, XM_015292584, XM_015288308, XM_015299792, XM_015290281, XM_015287410, XM_015278175, XM_004938815, XM_015279914, XM_015279339, XM_015290041, XM_015297010,
XM_015291850, XM_015285396, XM_015280079, XM_015286512, XM_004942264, XM_015280436, XM_015280060, XM_015294629, XM_015288398, XM_004947758, XM_015278667, XM_015289088, XM_015279340, XM_015278931, XM_015288648, XM_015289359, XM_015284687, XM_015286142, XM_015279419, XM_015285599, XM_015286169, XM_015295800, XM_015288554, XM_015290678, XM_015297573,
XM_015275311, XM_015287426, XM_015293090, XM_015296187, XM_015281895, XM_015296716, XM_015281556, XM_015294188, XM_015287411, XM_015283795, XM_015291947, XM_015293968, XM_015295037, XM_015280166, XM_015287207, XM_004942573, XM_004941321, XM_004935124, XM_015297011, XM_015295639, XM_015294047, XM_015290325, XM_015279986, XM_015292588, XM_015278249,
XM_015289467, XM_015287408, XM_420249, XM_015292563, XM_015285890, XM_015298618, XM_015289895, XM_015283765, XM_015278177, XM_015288323, XM_015276145, XM_015279325, XM_004935338, XM_015280086, XM_015297892, XM_015288313, XM_015286135, XM_015285597, XM_003641244, XM_015290140, XM_015287818, XM_015286917, XM_015274425, XM_015296172, XM_015289870,
XM_015285575, XM_015285552, XM_004938482, XM_015282980, XM_015291440, XM_015295825, XM_001233571, XM_015276045, XM_015294509, XM_015289087, XM_015280584, XM_015280321, XM_015295028, XM_015281788, XM_015283515, XM_015291427, XM_015290924, XM_015278482, XM_015301374, XM_015290479, XM_015296178, XM_015287049, XM_004943394, XM_015275266, XM_004941191,
XM_015297888, XM_004942131, XM_015285574, XM_015300310, XM_004947064, XM_003641852, XM_015297889, XM_015286585, XM_015280082, XM_015275824, XM_015295055, XM_015298931, XM_015284730, XM_015288317, XM_015285581, XM_420892, XM_015284456, XM_015290681, XM_015286177, XM_015289820, XM_015279508, XM_015287741, XM_015288662, XM_015282606, XM_015288436,
XM_015283442, XM_015290136, XM_015277237, XM_015283857, XM_015283514, XM_015282957, XM_015300112, XM_015280203, XM_015285501, XM_015283877, XM_015298904, XM_015285631, XM_015276104, XM_015287612, XM_015287082, XM_015279386, XM_015283435, XM_015285817, XM_015286341, XM_015278650, XM_015283447, XM_015287281, XM_015284721, XM_015297420, XM_015286653,
XM_015296180, XM_015295092, XM_015276090, XM_015287791, XM_004941208, XM_015289456, XM_015285083, XM_015282847, XM_015288813, XM_004942686, XM_015276149, XM_015300937, XM_015277741, XM_015283878, XM_015283621, XM_015275744, XM_015298224, XM_004938101, XM_015276407, XM_015295822, XM_015287611, XM_015292561, XM_004945340, XM_015299020, XM_015282608,
XM_421113, XM_015275234, XM_015288548, XM_015281222, XM_015294293, XM_004938488, XM_004938445, XM_015284279, XM_015295814, XM_015282433, XM_015291907, XM_015276480, XM_423779, XM_015276060, XM_015292547, XM_015275648, XM_015294541, XM_015274407, XM_015287282, XM_015278932, XM_015287357, XM_015280480, XM_015275834, XM_015274672, XM_015288316,
XM_015296177, XM_004947068, XM_015288555, XM_015284453, XM_015281561, XM_015275747, XM_015293337, XM_015281230, XM_015295145, XM_015273685, XM_015290670, XM_015289096, XM_015283439, XM_015285640, XM_015288438, XM_015285144, XM_015277292, XM_015297897, XM_015286605, XM_015295110, XM_015291737, XM_015295548, XM_015277403, XM_015285185, XM_015278483,
XM_015292730, XM_015275740, XM_015278479, XM_015290934, XM_015281320, XM_015294103, XM_015291416, XM_015275780, XM_015287285, XM_015296828, XM_015290933, XM_015297898, XM_015289832, XM_015278187, XM_015286320, XM_015289811, XM_004941906, XM_015274440, XM_015296702, XM_015277088, XM_015279978, XM_004945962, XM_015287046, XM_015280882, XM_015298908,
XM_015286140, XM_015292876, XM_015280168, XM_015282176, XM_015295808, XM_015290300, XM_015287107, XM_015279324, XM_015289883, XM_015287083, XM_015279527, XM_015276054, XM_015274166, XM_015294037, XM_015286176, XM_015289818, XM_015285573, XM_015278160, XM_015292038, XM_015299346, XM_015275946, XM_015297887, XM_015282771, XM_015296705, XM_015292486,
XM_015287427, XM_015287421, XM_004936418, XM_015291937, XM_004941096, XM_015289478, XM_015283952, XM_015287792, XM_015285588, XM_004937722, XM_015290287, XM_424021, XM_004940785, XM_015275822, XM_015291828, XM_015280081, XM_015277328, XM_015279789, XM_004939934, XM_015286603, XM_015286136, XM_015300258, XM_015281305, XM_015286742, XM_015285587,
XM_015280113, XM_015275494, XM_015291439, XM_015290302, XM_015288854, XM_015287202, XM_015299060, XM_015290672, XM_015291941, XM_015298548, XM_003642990, XM_015288602, XM_015292825, XM_015291415, XM_015277124, XM_004934602, XM_015292021, XM_015274385, XM_015288399, XM_015277962, XM_015299670, XM_015298905, XM_015290375, XM_015289907, XM_015277630,
XM_015289814, XM_015300265, XM_015280077, XM_015287740, XM_015293739, XM_015282600, XM_015297008, XM_015289942, XM_015295759, XM_015286919, XM_015286604, XM_015292001, XM_015297894, XM_015283520, XM_015278174, XM_015287043, XM_015287416, XM_004936109, XM_015287823, XM_004938336, XM_425086, XM_004936108, XM_015275926, XM_015288307, XM_015283860,
XM_015276569, XM_015287418, XM_015286329, XM_015283950, XM_015278910, XM_015291830, XM_004940867, XM_015297877, XM_015285579, XM_015286338, XM_015275741, XM_004937554, XM_015284689, XM_004938282, XM_015284266, XM_015298706, XM_015284806, XM_015298411, XM_015287550, XM_015274443, XM_422137, XM_003642397, XM_015274401, XM_015291426, XM_015289894,
XM_419527, XM_015288794, XM_015300200, XM_015279796, XM_015287200, XM_004935236, XM_015278245, XM_015283444, XM_015281336, XM_015300294, XM_015287541, XM_015298573, XM_015277222, XM_015294540, XM_015285194, XM_015284688, XM_015279361, XM_015295547, XM_015293418, XM_015287084, XM_004938611, XM_015295634, XM_004939727, XM_015280366, XM_015289372,
XM_015286609, XM_015275673, XM_015290674, XM_015282612, XM_015276819
